# clathrin-coated endocytic vesicle membrane

Organism: Homo sapiens
Source: Harmonizome dataset GO Cellular Component Annotations 2015
Set type: cellular component

The lipid bilayer surrounding a clathrin-coated endocytic vesicle. (Gene Ontology, GO_0030669)

Genes (32):
AP2A1, AP2A2, AP2B1, AP2M1, AP2S1, APOB, CD207, CD74, CD9, CLTA, CLTC, FCGR1A, FCGR1BP, FZD2, FZD4, FZD5, HBEGF, HLA-DPA1, HLA-DPB1, HLA-DQA2, HLA-DQB1, HLA-DQB2, HLA-DRA, HLA-DRB1, HLA-DRB3,
HLA-DRB4, HLA-DRB5, LDLR, ROR2, SH3GL2, TYRP1, WNT5A

Link: http://amigo.geneontology.org/amigo/term/GO:0030669
